ABplapappp
Caenorhabditis elegans, Alliance of Genome Resources curated wild-type expression

embryonic cell

Identifier: WBbt:0006630
Parent terms: is a embryonic cell

Genes expressed here (3):
- elt-6 (Transcription factor elt-6): (Nematoda Life Stage, in situ reporter) PMID:11532911
- egl-18 (Putative transcription factor egl-18): (Nematoda Life Stage, in situ reporter) PMID:11532911
- ten-1 (EGF-like domain-containing protein;Teneurin-1;Tox-GHH domain-containing protein): (Nematoda Life Stage, in situ reporter) PMID:15936327
